Organism: Homo sapiens
Source: Harmonizome dataset DisGeNET Gene-Disease Associations
Set type: disease
Association: gene-disease associations curated from genetic association studies
Measurement: genetic association by data aggregation from genome-wide association and other genetic association studies

Genes (7):
- CYBA (cytochrome b-245 alpha chain)
- CYBB (cytochrome b-245 beta chain)
- DECR1 (2,4-dienoyl-CoA reductase 1)
- G6PD (glucose-6-phosphate dehydrogenase)
- MT-CYB (mitochondrially encoded cytochrome b)
- NCF1 (neutrophil cytosolic factor 1)
- NCF2 (neutrophil cytosolic factor 2)

Gene list: Autosomal Recessive Chronic Granulomatous Disease
Link: https://www.disgenet.org/browser/0/1/0/C3661525
